# superficial stratum of r4BM

Organism: Mus musculus (genes given as human orthologs)
Source: Harmonizome dataset Allen Brain Atlas Adult Mouse Brain Tissue Gene Expression Profiles
Set type: tissue
Association: gene-tissue associations by differential expression of gene across tissues
Measurement: gene expression by in situ hybridization

High expression (1134):
RANGAP1, KLC1, DLAT, SLC8A3, SERINC3, CAMK2D, LDLRAP1, STXBP1, INA, C1orf74, MGAT5, C10orf88, IRX2, TNFRSF21, VDAC1, MARK4, FABP3, GMPPA, ACSL6, SNAP91, AGAP3, PSMD2, GFOD1, NOP56, CHRM2,
COX6B1, RAB30, SLC28A3, SYN1, ZYX, ZNF385A, TSFM, TRAPPC2, GOT1, EPHB3, LONP2, DNAJB13, SPOCK2, NDUFB8, HSPA4, OSBPL6, TFRC, ACAT1, C9orf50, PGAM1, CDH23, PPP2R1A, CABP7, NFAT5, CD53,
SPMIP9, SIPA1L2, MYOM3, DRAM1, SLC20A1, SECTM1, SLC30A4, ETV6, KANK4, MFSD6, CDH7, UBQLN1, HGSNAT, ARHGEF6, GLP1R, NAPG, HLF, STK11IP, PDCD1, IQSEC1, TRIM63, CYTH1, TMEM65, AP2S1, ENAH,
HTT, FKBP3, TMCC2, MTBP, VPS37A, VPS37C, NAA15, NDUFV3, MCM2, POLR2A, PANX2, AP1G1, KHSRP, COL27A1, SLC23A2, ZFP36, UBE2V1, TCF19, RGS6, CASP2, OR13C8, IQSEC3, BAZ2A, STX8, RNF41,
EMILIN2, SLC30A10, KRTCAP2, TRIM8, XIAP, TMED4, PLG, KLHL32, APLNR, PKNOX1, ARHGAP35, PHLDA1, LMNA, SLC25A22, COX10, EIF4G3, TRPM7, C11orf87, TANC1, ETNK1, ATP5MC3, SEMA3E, CDYL2, TTC14, TSLIG3C,
RNPS1, TSPAN7, CDC42BPG, NOC2L, COX14, BIRC6, METTL6, PLEK2, ZNF764, IRF9, RNF115, PGLYRP2, GBP4, HSD17B2, RFC3, ABLIM2, OLFM1, UBA3, TAGLN3, CLEC4M, ABHD6, ZC3H12D, YTHDF2, MED27, ANTXR2,
SHCBP1, TOP3B, ABHD16A, AZIN1, C1GALT1, CDAN1, RTN2, WDR74, CCNH, ETHE1, NHERF2, UPK1B, UBE2D1, BBLN, CIZ1, TOR1AIP2, PCDHB16, GCFC2, TAF13, H2AZ1, BBOX1, ISY1-RAB43, FIBIN, RYR2, ANKRD33,
PCMTD1, HECTD2, PIP4P1, PCDHB14, REPS1, IMPG1, SMG5, NKAIN1, PRELID3B, LAMA1, YWHAZ, GPR137, ADAMTSL3, DENR, ATP11B, MRPS18B, SCG3, FGF19, SCN11A, CTNS, ST3GAL1, APBA1, ABHD11, IDNK, FASTKD4,
MRPL4, MGARP, KCNC4, ITGB5, ELMO3, FBXO32, GLCCI1, GGPS1, SLC7A6OS, SLC36A4, PPCDC, VARS1, TCF12, HDX, PPCS, SCNN1G, RASGRF1, PATZ1, TMC6, BAX, FGFR1, ZSWIM2, AHNAK, ZFYVE19, ACRBP,
ZNF385B, MOGAT1, NUP210, ESRRG, PPP4C, NDUFB9, BPIFB1, TMCO4, APOBEC3B, ELOF1, RSAD1, KGD4, RABAC1, GALNT1, TFPI, PAICS, STRIP1, EFNB1, RPF1, CRTAC1, KERA, CENPQ, TMT1B, NRSN1, SDF4,
EIF2S2, OSTN, RYK, SCN10A, ATP8B2, GRM8, MKLN1, CLDN8, GPR132, PPP1R3C, GGCT, BRCA2, GGNBP2, RLN1, BAK1, HIP1R, SF3A1, CNIH1, VPS11, PARP14, CLDN12, ZNF397, PURB, ANKRD11, CATSPERG,
MTF2, BRMS1L, SYTL4, SEC16B, TXNDC9, IL11RA, NEUROD4, SPTLC3, SYT13, ABCA7, AQR, LBX1, MASTL, ME2, MYL6B, CRIP3, SPOCK1, GLE1, SPP1, AMFR, PLAAT1, MYO1C, GPX6, STEAP3, ITFG2,
CETN3, CLRN3, RABEPK, UQCRC1, CSDC2, MYL12B, EIF3H, MSH6, BTN1A1, AKR1D1, ANLN, USP15, ATP8A2, TAS2R7, VSTM4, ACTR2, CD99L2, ZNF260, COPE, FLVCR2, IL17RC, CACNG1, ENKD1, SCYL1, GLS,
FMC1, ADRA2A, TMEM9B, ZMYND8, TNNI3, ACSL4, NCOA7, SMTNL2, ST6GALNAC4, PGAP4, B3GNT8, ARMH4, OSBPL9, HDAC3, NOC3L, CLSPN, NAB1, MAB21L2, ASPNAT, AMIGO1, BIRC5, EFR3B, BSG, EMC9, THUMPD1,
EGF, SIAH2, SPAG1, ENDOD1, PIK3R4, METTL18, TIMM50, NLRX1, CCDC18, BEX3, PRKDC, REEP5, TMEM79, SMS, EMC10, ATP6V0C, SGCG, KIFC2, DNAJA2, TAF4, PICALM, DYNLRB1, KLK3, MAB21L3, ARHGEF12,
ARL9, DAZAP2, DENND4B, NKAIN3, XXYLT1, FNDC11, PAGR1, NFYC, STAT1, ACTN4, CDC42EP5, CCNB2, SPRY1, NEFL, ITFG1, GALNT16, DAP3, FAM168B, LARS2, RNF208, GLTP, ABCF1, MFSD6L, GPRC5B, CORO1C,
EFHD2, HOXB13, GSTA3, PELI3, RABL2A, NIT2, NDUFA12, BCAN, EXOSC3, TPD52L2, UTRN, CD226, EPB41L5, XPNPEP1, STAC2, ALDH16A1, ARHGAP21, PSMD14, CIMAP1D, SLC38A4, ARR3, MCM3, FBLN7, GFPT2, GPR84,
SEMA6D, HMGA1, PLA2G4A, GTPBP1, EDDM3B, FSD1, SUCLG1, LAG3, RAD54L, CD46, CYFIP2, COQ5, ADPRH, NLRP6, MPP4, PAFAH1B1, GIN1, PSMA5, WNT1, CYB561D2, ZNF384, CHD2, RHOG, MBTD1, DHX29,
CNOT4, NAA60, PLK3, UBASH3A, DBNL, TRDMT1, TOGARAM2, FBXL21P, CFAP58, OR13J1, MRPL45, VDR, CHRNE, MTCL3, HOXB5, LOX, DHRS7, CD164L2, NCS1, TMEM171, SPRTN, OMA1, MAPK1IP1L, CARHSP1, A1BG,
FAHD1, UHRF1, PRRT3, GTF2E1, ETNK2, DND1, MAPK9, MIGA1, RNF14, MPND, MRPL43, SNPH, MEPCE, PDE8A, MREG, ADAMDEC1, PHLDB2, TRMT10A, CBX8, FANCD2OS, GNMT, IL12RB1, LIAS, HES7, BRI3BP,
RIOX2, TAS1R1, MARCO, DDAH2, USP21, SULT1C3, DGUOK, SOCS5, RASSF2, H3C15, PNPLA2, ARF5, CELA1, GTPBP2, PJA1, RGP1, TRIM27, CFAP68, TMUB1, DDHD1, NDUFV2, TP53RK, FASTKD5, CUEDC2, NEU2,
TMEM209, SLC6A12, ABHD14B, CREG2, ATP5F1A, PDLIM2, ACADM, ABHD4, FNDC8, G2E3, HIGD1B, SHROOM1, ISG15, RNF130, SAV1, DPF2, TRMT6, LRFN3, TMEM161B, APBB1, LIPH, SDHA, EIF1AY, PIGF, FAM193A,
PARVG, ZDHHC12, ENO1, HOXD9, FARS2, MRPL48, EP400, WFDC8, KTI12, ALPK3, HSPA14, SLC3A2, ZNF217, COL18A1, TESK1, HOXA4, LOC102723899, EIF2S1, OR56A4, RNF170, DNAJC21, PACSIN1, SYAP1, QRFP, ARPC1A,
SLC16A7, HSD17B7, PTPRS, GNL1, MEST, RPP21, FRRS1, RPS24, TUBA3E, USO1, OMG, CD86, HDLBP, PLSCR3, KANSL1, LITAF, TEX11, G6PC1, RSU1, RORC, MPDU1, CPA1, TRAF7, PSMD1, PUS7L,
OXA1L, TRAF5, KLF7, AIMP2, YPEL4, NFATC1, A1CF, CENPN, OCM, NDST4, VPS4A, ARHGAP17, MRGPRX1, TEX2, PTPN22, FOLR2, MAPRE3, PRR5, MZT2A, ZNF706, TIMM13, STX16, RIOK1, RAB39A, ELOC,
CCDC6, RARA, PACRGL, C3orf52, SMPD2, PTGES3L, MTMR9, CCS, ZG16, DIXDC1, ABCC12, RNASE1, APC, PDGFD, GPN2, PCBP3, UXT, AURKB, STXBP5L, STKLD1, MYO6, SCAMP5, DEPTOR, CDK2AP1, SLC35B2,
PTTG1IP, MASP2, ADAMTS2, FTH1, DUS1L, CYP11A1, RALA, IRX1, DHRS11, ZBP1, ZNF263, ZNF521, KDM4B, CHAD, CCSER1, GCGR, TAS2R46, HOMER2, MROH7, AARSD1, SLC4A3, ESRP2, DAXX, ELF4, AGAP1,
LIF, NANS, TMEM125, METAP1D, JADE1, EMP3, DNLZ, KATNBL1, DNAAF6, MRAP2, CXCR2, LAPTM4A, PLET1, DAAM2, NEK5, SLA, INPP5F, ZFYVE9, EZH1, PLEKHF2, FBLIM1, IL2RB, IL13RA1, C19orf47, MKRN1,
CTF1, GLMP, ITIH5, SEMA7A, CBR1, TMEM38B, QPRT, HYAL1, MPZL2, TNN, GSX2, PFDN4, CRABP2, FBP2, AMACR, TTC9C, FRG1, PLK1, ERP44, MSS51, PLA1A, MED31, RFC4, SLC67A1, MMP3,
INTS8, METTL24, BEND3, TRDN, DAZ2, TCTA, UQCRC2, NAA25, ABHD14A, ZBTB18, RWDD2B, MRPS5, KLHL42, TBC1D9B, RBM4B, DAPL1, ZMPSTE24, CLTB, BIRC3, RAN, ALDH1L2, STAMBPL1, KAT8, RNASEH2A, RBM17,
GPT, PIK3C3, RAB11FIP5, ASB13, OXGR1, SLC45A3, RTEL1, POGLUT2, PABPC5, POPDC3, SFXN3, RIN2, WEE2, ZNG1A, ZFAND2A, CEACAM19, IL17RB, FOXD4, ADI1, ODF2L, CCDC39, ARL5A, INSL5, PLA2G2C, D2HGDH,
SLC38A1, PPOX, RLBP1, EFHD1, TPPP3, TOMM22, TMEM248, DPPA4, SLC17A2, CDKAL1, NAA80, PCDHA2, OLFML1, GYS1, TEFM, TRIM39, YIPF1, HOXC4, ODF4, DNAJB12, POLD2, SLU7, MRPL12, FBXO17, NCOA2,
KCNG2, PARP2, SEC24A, GP2, RNF152, AGFG2, USP50, OR52D1, RUBCNL, FANK1, PANK4, CHCHD10, NFAM1, SLC28A2, TBC1D4, BEND5, MGST3, PHTF2, GFAP, RBBP8, EIF4ENIF1, RGS1, TYW3, SIRT3, PRSS42P,
CLCA1, ADM, HMGCS2, GOLPH3L, SBNO2, FAM199X, PRKCE, SMG9, VAMP1, COX7B, CSRNP1, SBK3, NOL6, PGM2, PLEKHF1, ANK1, PTDSS2, MOSPD1, ISCA1, PDZK1IP1, EMG1, CARNS1, CMKLR2, GNAT2, ZNF622,
FEZ2, CLCC1, EARS2, NDUFA5, PANX3, MTRES1, PPP6R2, ORC3, SUCLA2, ATP5IF1, ARRDC1, PLCB3, CFAP74, RNF19B, HIPK1, C2orf42, HELQ, NLRP2, EFR3A, NSMCE1, DNAAF2, WDR46, C19orf53, ADAT2, SERPINA1,
ZNF358, NFKBIE, RPS27A, DNA2, KCTD5, UTF1, SLC9A8, EIPR1, RNF144A, REEP3, CACNA1C, NLRP5, NACA, SLC33A1, ELAVL1, GSS, ART4, TTBK1, IFNG, TEX55, WDR72, TSC2, ERGIC1, ZDHHC21, DLL1,
CNN1, RPL13A, ANAPC4, RASGEF1B, HAUS4, HGD, COPG2, UBE2Q2, HSF2, PABPC4, CRIP1, RANBP1, TMEM190, ALLC, RNF185, RPP40, TMEM53, HCK, PDIK1L, INTS12, CA14, SERP1, SLC30A9, TUT1, CTSK,
POLR2B, HDAC5, OVCH2, HIP1, MIOX, GMPS, TXNDC11, RFX7, ARF6, CAPN9, VWA5A, PSMC2, CYP4F22, ZNF598, ZNF275, TMPRSS11D, RASSF6, ARHGEF2, PRPF8, TMLHE, UGT1A3, INHBC, ALKBH3, GPC6, PLCD1,
ATP5PD, FAM76B, MOGAT2, MUSTN1, DUOXA1, CRTAP, AZIN2, ATL3, GABARAP, PON3, EIF5A, CDC42EP1, LAIR1, USP16, GFI1B, MATN1, DMAC2, GPHA2, EFCAB11, CRP, TMEM50B, ATG16L2, ELAVL2, AIF1L, RUSC1,
CCL22, SART3, DNASE2, NRBP1, TADA2A, SLC35F6, GDAP1L1, MTHFD1L, MRPS31, APBB2, TXNRD2, CTIF, RAB27A, RETN, COTL1, FCGR2B, UPF3B, HLA-DQA1, UBA1, NOL12, LCTL, TMEM67, CCDC92, OASL, PLEKHM3,
ADGRD1, CLDN10, NPAS4, CCDC8, SLC9A3, DENND2C, ARID1A, INTS9, CINP, LARP6, ACHE, GDF9, IGSF21, NXPE3, METTL21A, GALM, POLE3, OTOP2, PPM1G, ALG9, GOLGA7B, HSD3B1, SYNJ2, OR52L1, CCNE2,
ELOVL4, ENPP6, LRRC34, ASF1B, LPXN, BBS5, MMP11, ZMAT5, APLF, UBE2N, ZNF354A, CLDN4, PNPLA6, FSHB, C8G, HMOX2, FZD6, ACTN2, KIF18A, ATP6V0E2, ATP10A, NFASC, SERPINB1, ENTR1, SCOC,
FRS3, DEPDC7, NUDT1, STAB1, DDI2, MIA2, LMBR1L, CASTOR1, P2RY13, PSAPL1, TCEA3, STEAP4, CEP41, DPYSL4, MAP3K20, TLE2, KLHDC8B, UNC119, CDC73, EDEM1, USP49, THBD, MAFG, NIPSNAP3A, MYC,
ADRB2, SPRYD7, KCNE3, ZNF143, NFIL3, CYP1B1, TMEM218, SERPINA10, AOX1, NAT1, SERPING1, PDPK1, ESPL1, RNF222, PNPLA7, TOMM6, EPS15L1, FAM167B, HCAR2, SNX11, IL1R2, ATP6V0A4, GHRHR, F3, METTL14,
PPP2R5B, CPAP, FGB, CYTH2, GET4, DNAJB14, VPS26B, AADAT, FIBP, BTK, SLC51A, CGAS, G3BP1, TMEM185B, CEP290, DPH6, SLC25A31, FZD9, MANBAL, ADRA2C, DNAJC24, TRIM2, GPHB5, LILRB3, AVPI1,
SNRNP48, LGR6, SLC5A2, TCF20, TDRD3, FJX1, KIAA1614, SYN3, PI4K2B

Low expression (468):
RDH11, BCOR, SLC26A9, SLC38A5, CDC6, NR4A3, FDXACB1, S100A13, CAMK1, PAWR, IL7R, PCDHGB1, STAG3, RAB3C, LYPD5, VANGL1, GDPD2, EGFLAM, RIMS3, NECAB1, PWWP3B, RAB39B, CUX2, TBC1D16, CHST11,
TET1, CNTN4, GPBP1, CTSC, DYNLT1, SHISA7, SAXO6, KIF26A, ZKSCAN5, JADE3, CPNE7, MAN1A1, ASIC2, CADPS2, MCAT, MGME1, PSIP1, RAPH1, TOX, FKBP5, DNAH1, GNAI1, PTPRK, MPP7, NEK6,
UBTD1, PRRG2, GSTK1, HEXA, APEX1, ACAP3, OPTC, LIAT1, POSTN, CALU, SEMA4C, DRP2, HERC6, TNC, KIF3A, SCUBE2, PRAG1, VPS37D, E2F5, PCDH17, GALNT13, RNFT1, MAN2B2, AJAP1, VIP,
SIM1, TOB1, LEPR, AFF1, GPC5, IL1RAP, ARV1, CLSTN2, SLITRK4, RILPL2, FAM151B, HINT3, PLXDC2, PCDHGB6, HHEX, DUSP11, MORF4L2, WASF3, GRID2, MRAS, NALF1, GRIA2, GLIPR1L2, MEFV, MROH9,
FXYD6, SPOP, MYCT1, ODAD2, ZNF91, KHDRBS1, IQCE, TMEM167B, MED9, VRK1, PTPN9, SEC24D, MN1, PCDH20, GABRG2, CHMP6, ZBTB37, ASAH1, HRH3, SLC35B4, BRCC3, GRIA1, TTLL8, XAB2, NUDT2,
DLG2, ITGB7, NQO1, CNBP, PCDHGB5, SPOCK3, CLRN1, ADGRA1, PSME2, FAM114A2, SAMD14, PDE7B, PREX2, RUMY1, TRMT13, CLEC12B, SHROOM4, PHF14, ASTN1, SRA1, GIPR, PCDHGA9, CHRNA3, RASEF, SHISAL1,
ATP6V0B, FAM174A, TM4SF1, GRIA3, SIRPA, UGT1A1, PPP1R11, LRRTM3, HDDC3, CALB1, TJP1, CLIC1, PPP1R17, SRSF7, SLC16A2, CDC27, ZDHHC1, ANKS1A, TMEM86B, CA11, GIGYF1, SLC2A2, RAB11FIP4, FAM228B, KIF20A,
ELFN1, H2AC4, DKK3, SLITRK1, STRN4, ZNF729, RAB12, GPM6A, POLR1F, SYNPO2L, KRT1, TMUB2, GFOD2, MAN2B1, NECAB3, ADGRL1, EPB41L4B, CACNG2, CATSPERD, GABBR1, NTM, PCK1, TM9SF2, ZMAT1, TLK2,
NLGN2, GALNT14, RAB28, KLHL30, LRATD1, BMPR1A, JPH4, BRD10, ARRB2, FADS2, GABRA2, HPCA, ARHGDIB, SNRNP40, LOC100129520, KIRREL1, COA5, PIM2, SUSD4, JSRP1, HSDL1, RUNDC3B, GRID1, MICAL2, CEP68,
HNRNPM, TIPARP, QPCTL, NCAN, FMN2, ZNF502, NAAA, SLC35D3, SERP2, RHPN2, SEMA6B, DZIP1L, HMCN1, THSD7B, KRT16, INPP5D, NOG, TMEM63C, GAD1, LUC7L2, LASP1, CMIP, FOXC1, ADCY2, LHX9,
VWA5B1, SOX2, CIITA, LGR4, STK32C, PPP1R16B, LY6H, ADAP2, LIMD2, RGS13, PEX2, SLC41A1, TMEM91, FBXL9P, PANX1, BAG4, POLA2, TENT4B, ELP6, HEXD, ADAM32, TRRAP, CD200R1L, ELMO2, LOC646862,
TCERG1L, STRA8, H2BC17, DDX17, SRRM4, CPB2, CTNNA2, NIPA2, FBXL3, CTNND2, ESR2, GRPEL2, TRAPPC6A, ACTN1, ADAM2, SERPINE2, BRINP2, SMARCC1, REV3L, DEUP1, TRPC3, UBE2E1, MRPS24, KMT2A, TSSK2,
ZNF804A, SPRY4, PCDHA7, FXYD7, ATXN2, CLMN, WWC2, TRIM35, ID1, MGAT4C, GALNT6, PTGES, PCDHGC4, SHC2, FAM111A, PCGF2, LRRC4C, CRYBB3, OPRK1, ERBIN, GNS, H2BW2, SRSF10, LRFN2, ATF1,
CDH24, HACD2, FUT9, SLC25A27, ST8SIA6, HSPA5, PGM2L1, GPI, TECR, TIMM44, PITPNM2, COG7, QSOX2, RAD23B, CHML, HTRA4, TBX4, DDX42, PTPRG, KANSL3, EID1, SLC12A5, TH, SYNE4, MALT1,
TMEM11, FAM107A, ZKSCAN2, OR1L8, SRP72, B9D1, MYDGF, ZNF483, MALSU1, SLC35C1, THSD7A, NKTR, SHPRH, CD2AP, SPA17, LYPD8, TNRC18, HYOU1, AP1S2, CACNA1S, PHAX, RNF169, ANKRD45, FAM229B, GUF1,
ASXL2, TRIM65, MTCH1, CLDN18, LHPP, CLCN3, INPPL1, CDK13, CDH4, MGAT4A, PIK3R2, AZI2, CSRNP3, C11orf97, AP4S1, ZNF664, SHISA6, TMEM163, CNPPD1, DNAJC12, GEMIN8, RPE65, AMPD1, GATC, TMEM64,
FBH1, DDAH1, NPPC, GALR3, GIPC1, TPI1, FBXO22, CPNE4, PCDHGA8, DOCK4, HSD17B4, PNISR, SLC25A18, ADAM7, SYNGAP1, PPFIBP1, CYP46A1, ZNF365, IRX6, IP6K1, ELOVL7, ASIC1, CDCA2, CDH2, CYB561,
STOX2, NOP14, ARHGEF11, ARHGAP44, DDX50, PAPOLB, NET1, RFC1, IRAG2, WNT5B, RNF217, AQP1, STAC, TIMM23, GPR26, SFRP5, OPHN1, WDR44, IRS2, MET, NOL4, SCML4, GPATCH2, GAD2, PLXNA1,
FSTL4, CD8A, GPSM1, RADX, CFAP44, PCDHGA7, PCDHGA5, HDAC2, HNRNPH3, SIK2, NCAM2, MAMDC2, SYT14, LRRC3B, NUP160, TMEM131, COCH, CHRNA7
